Organism: Rattus norvegicus
Source: Gene Ontology annotations
Aspect: biological process
Evidence codes: IBA biological aspect of ancestor; IDA direct assay; IEA electronic annotation; IMP mutant phenotype; ISO sequence orthology

Genes annotated directly (4):
- Afdn (afadin, adherens junction formation factor): involved in, IDA (occurs in glutamatergic synapse; occurs in hippocampal formation) PMID:36803960; IMP (occurs in glutamatergic synapse; occurs in hippocampal formation) PMID:36803960
- Cnksr2 (connector enhancer of kinase suppressor of Ras 2): involved in, IDA (occurs in glutamatergic synapse; occurs in hippocampal formation) PMID:32235845; IMP (occurs in glutamatergic synapse; occurs in hippocampal formation) PMID:32235845; IBA; IEA; 1 more
- Insyn1 (inhibitory synaptic factor 1): involved in, IEA; ISO
- Myo9a (myosin IXA): involved in, ISO

Further genes annotated to more specific terms (51):
Adgrl3 Arf6 C1ql2 C1ql3 Cadm1 Cit Cntnap1 Cntnap2 Crk Crkl Csmd2 Ctnnd2 Dgkz Dlg1 Dlg2 Dlg3 Dlg4 Dlgap1 Dock7 Git1 Hspa8 Itgb1 Itgb3 Lrrc4 Magi2
Mpp2 Nlgn1 Nlgn2 Nlgn3 Nptx1 Nrxn1 Nrxn2 Nrxn3 Ntng2 Ntrk3 Ophn1 Ppfia2 Prickle1 Prickle2 Psd Pten Rapsn Reln Shank1 Shank2 Shank3 Slitrk3 Syngap1 Tanc2 Tmem108
Zdhhc12

GO term: postsynaptic specialization organization
A process that results in the assembly, arrangement of constituent parts, or disassembly of a postsynaptic specialization, a structure that lies adjacent to the cytoplasmic face of the postsynaptic membrane.
Identifier: GO:0099084
Synonyms: post synaptic specialization organization; post-synaptic specialization organization; postsynaptic specialization organisation
Parent terms: is a organelle organization; part of postsynapse organization
Child terms with annotated genes: postsynaptic density organization (46); postsynaptic specialization assembly (20)
